Organism: Homo sapiens
Source: Gene Ontology annotations
Aspect: biological process
Evidence codes: IEA electronic annotation; TAS traceable author statement

Genes annotated directly (8):
- AMD1 (adenosylmethionine decarboxylase 1): involved in, TAS
- OAZ2 (ornithine decarboxylase antizyme 2): involved in, TAS PMID:9428668
- ODC1 (ornithine decarboxylase 1): involved in, TAS; IEA
- SAT1 (spermidine/spermine N1-acetyltransferase 1): involved in, IEA
- SAT2 (spermidine/spermine N1-acetyltransferase family member 2): involved in, IEA
- SATL1 (spermidine/spermine N1-acetyl transferase like 1): involved in, IEA
- SMS (spermine synthase): involved in, TAS PMID:9299240; TAS; IEA
- SRM (spermidine synthase): involved in, TAS; IEA

Further genes annotated to more specific terms (8):
- AOC1 (amine oxidase copper containing 1)
- AZIN1 (antizyme inhibitor 1)
- AZIN2 (antizyme inhibitor 2)
- DHPS (deoxyhypusine synthase)
- OAZ1 (ornithine decarboxylase antizyme 1)
- OAZ3 (ornithine decarboxylase antizyme 3)
- PAOX
- SMOX (spermine oxidase)

GO term: polyamine metabolic process
The chemical reactions and pathways involving polyamines, any organic compound containing two or more amino groups.
Identifier: GO:0006595
Synonyms: polyamine metabolism
Parent terms: is a biogenic amine metabolic process
Child terms with annotated genes: polyamine biosynthetic process (12); polyamine catabolic process (4); spermine metabolic process (6); spermidine metabolic process (5); putrescine metabolic process (6); nor-spermidine metabolic process (1)
